Organism: Homo sapiens
Source: DGIdb

Targets (15):
- ABCG2 (ATP binding cassette subfamily G member 2 (JR blood group)): PharmGKB
- ABI1 (abl interactor 1): PharmGKB
- UGT1A1 (UDP glucuronosyltransferase family 1 member A1): CGI, FDA, PharmGKB
- DDR2 (discoidin domain receptor tyrosine kinase 2): inhibitor; DTC, GuideToPharmacology
- PDGFRA (platelet derived growth factor receptor alpha): inhibitor; MyCancerGenomeClinicalTrial
- DDR1 (discoidin domain receptor tyrosine kinase 1): inhibitor; GuideToPharmacology
- NF1 (neurofibromin 1): CGI
- ABL1 (ABL proto-oncogene 1, non-receptor tyrosine kinase): inhibitor; CGI, CIViC, COSMIC, DoCM, FDA, GuideToPharmacology, JAX-CKB, MyCancerGenome, MyCancerGenomeClinicalTrial, OncoKB, PharmGKB, TEND, TTD, TdgClinicalTrial
- FLT3 (fms related receptor tyrosine kinase 3): CIViC
- GSTP1 (glutathione S-transferase pi 1): PharmGKB
- PDGFRB (platelet derived growth factor receptor beta): inhibitor; CIViC, MyCancerGenomeClinicalTrial
- CYP3A4 (cytochrome P450 family 3 subfamily A member 4): PharmGKB
- BCR (BCR activator of RhoGEF and GTPase): FDA, PharmGKB
- CYP1A1 (cytochrome P450 family 1 subfamily A member 1): PharmGKB
- KIT (KIT proto-oncogene, receptor tyrosine kinase): inhibitor; CGI, CIViC, COSMIC, CancerCommons, JAX-CKB, MyCancerGenomeClinicalTrial

Compound: NILOTINIB
